Organism: Homo sapiens
Source: Harmonizome dataset GeneRIF Biological Term Annotations
Set type: biological term
Association: gene-biological term associations from literature-supported statements describing functions of genes
Measurement: association by literature curation

Genes (8):
- ADM (adrenomedullin)
- CALCRL (calcitonin receptor like receptor)
- HIF1A (hypoxia inducible factor 1 subunit alpha)
- MIR21 (microRNA 21)
- POU5F1 (POU class 5 homeobox 1)
- RAMP2 (receptor activity modifying protein 2)
- RAMP3 (receptor activity modifying protein 3)
- TNC (tenascin C)

Set: tecs
